Organism: Mus musculus
Source: MSigDB 2026.2.Mm, GO molecular function

Members (47):
Aldh1l2, Hsd17b13, Gapdh, Akr1c19, Akr1b10, Aldh1b1, Htatip2, Adh4, Dhrs4, Aldh3b3, Aldh1l1, Adh5, Aldh5a1, Far2, Akr1c12, Aldh2, Aldh9a1, Aldh3a2, Akr1cl, Akr1c21, Akr1c20, Akr1b8, Akr1c14, Aldh6a1, Akr1b1,
Gapdhs, Rdh11, Aldh1a1, Gapdhrt2, Aldh7a1, Akr1c13, Aldh1a7, Suclg2, Akr1c18, Akr1b7, Aldh4a1, Aldh1a3, Aldh18a1, Aldh16a1, Aldh1a2, Aldh3a1, Aldh8a1, Aldh3b1, Far1, Gapdhrt, Aldh3b2, Akr1c6

Gene set: GOMF_OXIDOREDUCTASE_ACTIVITY_ACTING_ON_THE_ALDEHYDE_OR_OXO_GROUP_OF_DONORS_NAD_OR_NADP_AS_ACCEPTOR
oxidoreductase activity, acting on the aldehyde or oxo group of donors, NAD or NADP as acceptor
Exact source: GO:0016620
